cholesterol efflux
Xenopus laevis, Gene Ontology annotations

The directed movement of cholesterol, cholest-5-en-3-beta-ol, out of a cell or organelle.

Identifier: GO:0033344
Synonyms: cholesterol export
Parent terms: is a cholesterol transport
Aspect: biological process
Evidence codes: IEA electronic annotation

Genes annotated directly (1):
- abcg1.L (ATP binding cassette subfamily G member 1 L homeolog): acts upstream of or within, IEA
